Pathway: putrescine metabolic pathway
Species: Rattus norvegicus
Database: Rat Genome Database Pathway Ontology annotations
Description: Putrescine, spermidine and spermine are the only polyamines synthesized in mammalian cells. Putrescine, derived from L-ornithine, an important component of the urea cycle, is the substrate for the formation of spermidine, which is in turn the substrate for spermine formation.
Identifier: PW:0000226
Parent terms: is a polyamine metabolic pathway
Evidence codes: IDA direct assay

Genes annotated directly (2):
- Amd1 (adenosylmethionine decarboxylase 1): IDA PMID:10430362
- Odc1 (ornithine decarboxylase 1): IDA PMID:10430362
